# Vasculitis Of The Skin

Organism: Homo sapiens
Source: Harmonizome dataset DisGeNET Gene-Disease Associations
Set type: disease
Association: gene-disease associations curated from genetic association studies
Measurement: genetic association by data aggregation from genome-wide association and other genetic association studies

Genes (21):
MIF, TREX1, IL10, PGM3, CFI, IL17A, CXCL8, ACR, SELE, TNFSF12-TNFSF13, C3, ICAM1, CXCL13, GAS6, CCL2, RBM45, HLA-DRB1, TNFSF12, PTX3, CBLIF, NOS3

Link: https://www.disgenet.org/browser/0/1/0/C0262988
